Organism: Danio rerio
Source: FishEnrichr library Anatomy GeneRIF Predicted zscore
Set type: genes predicted for the term from their co-expression with genes already linked to it

Genes (31):
amotl2a, ascl1a, ascl1b, boc, ccnd1, cdh2, cdon, dbx1b, dcaf7, dla, dld, dvl2, epha4a, fabp7a, fgfr1a, gpc4, hapln1a, hoxd4a, neurog1, notch3, nr2e1, nr2f1a, pcdh18b, pou3f2b, rac1a,
smarca4a, smo, tfap2a, vangl2, wls, yap1

Set: retinal inner nuclear layer
